Organism: Drosophila melanogaster
Source: Alliance of Genome Resources disease annotations
Evidence codes: IEA electronic annotation

Associated genes (2):
- fw (furrowed): implicated via orthology, IEA based on CD55 (Hsa)
- Hasp (Hig-anchoring scaffold protein): implicated via orthology, IEA based on CD55 (Hsa)

Disease: protein-losing enteropathy
Pathological conditions in the INTESTINES that are characterized by the gastrointestinal loss of serum proteins, including SERUM ALBUMIN; IMMUNOGLOBULINS; and at times LYMPHOCYTES. Severe condition can result in HYPOGAMMAGLOBULINEMIA or LYMPHOPENIA. Protein-losing enteropathies are associated with a number of diseases including INTESTINAL LYMPHANGIECTASIS; WHIPPLE'S DISEASE; and NEOPLASMS of the SMALL INTESTINE.
Identifier: DOID:10611
Synonyms: CD55-RELATED CONDITION; CHAPLE; COMPLEMENT HYPERACTIVATION, ANGIOPATHIC THROMBOSIS, AND PROTEIN-LOSING ENTEROPATHY; COMPLEMENT HYPERACTIVATION-ANGIOPATHIC THROMBOSIS-PROTEIN-LOSING ENTEROPATHY SYNDROME; Exudative Enteropathies; Exudative Enteropathy
Parent terms: is a intestinal disease
